# chronic cholangitis

Organism: Homo sapiens
Source: Harmonizome dataset DISEASES Text-mining Gene-Disease Association Evidence Scores
Set type: disease
Association: gene-disease associations from automated text-mining of biomedical literature
Measurement: association by text-mining

Genes (40):
IL21R, HES1, MMP15, SLCO1C1, SLCO4A1, ELF3, PRDM2, LOXL2, COL4A1, PDX1, SP100, IL21, SLC10A1, COL3A1, CYB5A, ALPG, ALPP, ALPL, ABCB4, TGFBI, COL2A1, CCL20, SPARC, MMP12, SERPINB1,
CDX2, PDGFRB, COL1A1, FOXP3, NT5E, PPARG, MUC2, TGFB2, TGFBR2, COL1A2, CCL2, LGALS3, MYD88, CCN2, TNF
